Disease: Hurthle Cell Tumor
Species: Homo sapiens
Database: DisGeNET, all sources
UMLS: C0949541
Class: Neoplastic Process

Score 0.3 or more (2):
- KRT7 (keratin 7)
- PVALB (parvalbumin)

Score below 0.1, mostly text-mined (168):
KIT, S100A1, TP53, VHL, CCND1, KRT19, NCAM1, VIM, BHD, SLC25A5, BCL2, BRAF, CD44, EGFR, MST1, BRD2, TERT, TFEB, CLDN8, ATG7, CDC73, FLCN, MIR155, MIR200B, MIR210,
MIR221, MIR498, ANPEP, APEH, ATP5ME, BNIP3, CA9, CALCA, CASP3, CD9, CD68, CDH1, CDH16, CDR2, CLDN7, DES, DRD2, ESR1, EZH1, F9, FGFR1, FGFR2, FH, FOLH1, GAS6,
GATA3, SFN, NR3C1, HCK, HMMR, HOXA9, IFI27, IGF1, IGFBP2, IGFBP3, IGFBP4, IGFBP5, CD82, KRAS, LDHA, MAX, MCM2, MITF, MME, MSMB, MST1R, MT-CO1, PRKN, PAX2, PGK1,
ABCB1, POLR2A, POMC, PRKCA, PRKCB, PRL, KLK7, PSMD9, TAS2R38, PTCH1, PTEN, PTGS1, PTGS2, PTHLH, RET, S100B, SAG, SDHA, SDHB, SLC2A1, SLC2A2, SLC2A4, SLC5A5, SOX10, SST,
SSTR1, TFE3, TGFA, NKX2-1, VCAM1, VDR, VEGFA, BSND, CCDC6, H4C9, H4C1, H4C4, H4C6, H4C12, H4C11, H4C3, H4C8, H4C2, H4C5, H4C13, H4C14, ENC1, ATP5PD, ZNRD2, DCTN6,
WDHD1, RASSF1, TBC1D9, HYAL4, SMUG1, AMACR, SCG3, TMED7, ANGPTL4, KRT20, LMO3, SMYD2, REXO1, FNIP2, DERL1, SETDB2, TMPRSS13, AKT1S1, RIOX2, LMLN, FNIP1, PRRT2, MAL2, H4C16, ZFP42,
GPBAR1, TICAM2, LIAT1, MIR10B, MIR126, MIR139, MIR141, MIR183, MIR192, MIR200C, MIR203A, MIR205, MIR21, MIR222, MIR31, H4C15, TMED7-TICAM2, H3P23
